LNPEP (Homo sapiens): relations recorded in MSigDB transcription factor motif sets

LNPEP has its expression controlled by GATA4; JUN; MEIS1; MYB; PAX4; SP1.